Organism: Canis lupus familiaris
Source: Gene Ontology annotations
Aspect: biological process
Evidence codes: IEA electronic annotation

Genes annotated directly (1):
- ASAH1 (N-acylsphingosine amidohydrolase 1): involved in, IEA

Further genes annotated to more specific terms (16):
PELI1, RIPK1, SPATA2, SLC25A4, CFLAR, HSF4, ARHGEF2, ZBP1, BIRC2, CYLD, NUPR1, RIPK3, MUTYH, CASP8, CAV1, BIRC3

GO term: regulation of programmed necrotic cell death
Any process that modulates the frequency, rate or extent of programmed necrotic cell death.
Identifier: GO:0062098
Parent terms: is a regulation of programmed cell death
Regulates: regulates programmed necrotic cell death
Child terms with annotated genes: regulation of necroptotic process (14); negative regulation of programmed necrotic cell death (10); positive regulation of programmed necrotic cell death (3)
